# HP_EEG_WITH_FOCAL_SHARP_SLOW_WAVES

Organism: Homo sapiens
Source: MSigDB 2026.2.Hs, Human Phenotype Ontology

EEG with focal sharp slow waves. EEG with focal sharp transient waves of a duration between 80 and 200 msec followed by a slow wave. [HPO_CONTRIBUTOR:jalbers]

Members (15):
- PIK3CA (phosphatidylinositol-4,5-bisphosphate 3-kinase catalytic subunit alpha)
- GNB1 (G protein subunit beta 1)
- MTOR (mechanistic target of rapamycin kinase)
- AFG2A (AAA ATPase AFG2A)
- AKT3 (AKT serine/threonine kinase 3)
- ZFHX3 (zinc finger homeobox 3)
- HID1 (HID1 domain containing)
- CACNA1A (calcium voltage-gated channel subunit alpha1 A)
- MAPK10 (mitogen-activated protein kinase 10)
- CUX2 (cut like homeobox 2)
- GABRB3 (gamma-aminobutyric acid type A receptor subunit beta3)
- JKAMP (JNK1/MAPK8 associated membrane protein)
- SCN1A (sodium voltage-gated channel alpha subunit 1)
- DNM1 (dynamin 1)
- CHD2 (chromodomain helicase DNA binding protein 2)

Exact source: HP:0011195
